Organism: Aspergillus nidulans FGSC A4
Source: Gene Ontology annotations
Aspect: biological process
Evidence codes: IEA electronic annotation

Genes annotated directly (1):
- ANIA_05815 (aurora family serine/threonine-protein kinase): involved in, IEA

Further genes annotated to more specific terms (1):
- ANIA_03450 (serine/threonine protein kinase CDC7)

GO term: regulation of spindle attachment to meiosis I kinetochore
Any process that modulates the frequency, rate or extent of attachment of spindle microtubules to kinetochore involved in homologous chromosome segregation.
Identifier: GO:1904967
Synonyms: regulation of attachment of spindle microtubules to kinetochore involved in homologous chromosome segregation; regulation of attachment of spindle microtubules to kinetochore involved in meiosis I; regulation of monopolar attachment; regulation of sister kinetochore mono-orientation
Parent terms: is a regulation of attachment of spindle microtubules to kinetochore; is a repair of kinetochore microtubule attachment defect; is a meiotic cell cycle process; is a regulation of reproductive process; part of meiotic metaphase I homologous chromosome alignment
Regulates: regulates spindle attachment to meiosis I kinetochore
Child terms with annotated genes: positive regulation of spindle attachment to meiosis I kinetochore (1)
